Organism: Homo sapiens
Source: Harmonizome dataset HMDB Metabolites of Enzymes
Set type: metabolite
Association: protein-metabolite associations by manual literature curation
Measurement: association by literature curation

Genes (34):
APOA1, APOA4, APOA5, APOB, APOC3, APOE, CD36, CEL, CES1, CETP, CPT1A, CPT1B, CPT2, DGAT1, DGAT2, LIPA, LIPC, LIPE, LIPF, LIPG, LPL, MGLL, MOGAT1, MOGAT2, MOGAT3,
MTTP, P4HB, PLB1, PNLIP, PNLIPRP1, PNLIPRP2, PNPLA3, PNPLA4, SLC27A1

Gene list: TG(18:1(11Z)/18:2(9Z,12Z)/20:4(8Z,11Z,14Z,17Z))
Link: http://www.hmdb.ca/metabolites/HMDB49403
